leptin-mediated signaling pathway
Homo sapiens, Harmonizome dataset GO Biological Process Annotations 2025

A series of molecular signals initiated by the binding of leptin to a receptor on the surface of a cell, and ending with regulation of a downstream cellular process, e.g. transcription. Leptin is a hormone manufactured primarily in the adipocytes of white adipose tissue, and the level of circulating leptin is directly proportional to the total amount of fat in the body. (Gene Ontology, GO_0033210)

Link: http://amigo.geneontology.org/amigo/term/GO:0033210
Set type: biological process
Association: gene-biological process associations from curated gene annotations
Measurement: association by literature curation

Genes (9):
- SIRT1 (sirtuin 1)
- LEPROT (leptin receptor overlapping transcript)
- BBS2 (Bardet-Biedl syndrome 2)
- STAT3 (signal transducer and activator of transcription 3)
- MKKS (MKKS centrosomal shuttling protein)
- BBS4 (Bardet-Biedl syndrome 4)
- LEP (leptin)
- MT3 (metallothionein 3)
- UGCG (UDP-glucose ceramide glucosyltransferase)
